GO term: mitochondrial respiratory chain complex I assembly
Species: Macaca mulatta
Database: Gene Ontology annotations
Description: The aggregation, arrangement and bonding together of a set of components to form mitochondrial respiratory chain complex I.
Identifier: GO:0032981
Synonyms: mitochondrial complex I assembly; mitochondrial NADH dehydrogenase complex (ubiquinone) assembly
Parent terms: is a NADH dehydrogenase complex assembly; is a mitochondrial respiratory chain complex assembly
Aspect: biological process
Evidence codes: IBA biological aspect of ancestor; IEA electronic annotation

Genes annotated directly (2):
- NDUFAF3 (NADH:ubiquinone oxidoreductase complex assembly factor 3): involved in, IEA; IBA
- NDUFAF7 (NADH:ubiquinone oxidoreductase complex assembly factor 7): involved in, IEA; IBA

Genes annotated directly: involved in, IEA (17):
BCS1L, ECSIT, LYRM2, ND2, ND4, ND5, NDUFA6, NDUFC2, NDUFS1, NDUFS3, NDUFS7, NDUFS8, OXA1L, TIMM21, TIMMDC1, TMEM186, TMEM70

Genes annotated directly: involved in, IBA; IEA (14):
- A0A5F8A1K3
- ACAD9 (acyl-CoA dehydrogenase family member 9)
- COA1 (cytochrome c oxidase assembly factor 1)
- FOXRED1 (FAD dependent oxidoreductase domain containing 1)
- NDUFAF1 (NADH:ubiquinone oxidoreductase complex assembly factor 1)
- NDUFAF2 (NADH:ubiquinone oxidoreductase complex assembly factor 2)
- NDUFAF4 (NADH:ubiquinone oxidoreductase complex assembly factor 4)
- NDUFAF5 (NADH:ubiquinone oxidoreductase complex assembly factor 5)
- NDUFAF6 (NADH:ubiquinone oxidoreductase complex assembly factor 6)
- NDUFAF8 (NADH:ubiquinone oxidoreductase complex assembly factor 8)
- NDUFS4 (NADH:ubiquinone oxidoreductase subunit S4)
- NUBPL (NUBP iron-sulfur cluster assembly factor, mitochondrial)
- TMEM126A (transmembrane protein 126A)
- TMEM126B (transmembrane protein 126B)

Genes annotated directly: involved in, IBA (4):
LOC693506, LOC114669847, F7EJW4, DMAC2
